Organism: Homo sapiens
Source: miEAA, GO Annotations indirect mature

microRNAs (1001):
hsa-let-7a-2-3p hsa-let-7a-3p hsa-let-7a-5p hsa-let-7b-3p hsa-let-7b-5p hsa-let-7c-3p hsa-let-7c-5p hsa-let-7d-5p hsa-let-7e-5p hsa-let-7f-1-3p hsa-let-7f-2-3p hsa-let-7f-5p hsa-let-7g-3p hsa-let-7g-5p hsa-let-7i-5p hsa-miR-1-3p hsa-miR-1-5p hsa-miR-100-5p hsa-miR-101-3p hsa-miR-101-5p hsa-miR-105-5p hsa-miR-106a-3p hsa-miR-106a-5p hsa-miR-106b-3p hsa-miR-106b-5p
hsa-miR-107 hsa-miR-10a-3p hsa-miR-10a-5p hsa-miR-10b-5p hsa-miR-1180-3p hsa-miR-1185-1-3p hsa-miR-1185-2-3p hsa-miR-1207-5p hsa-miR-122-5p hsa-miR-1225-3p hsa-miR-1226-3p hsa-miR-1227-3p hsa-miR-1228-3p hsa-miR-1228-5p hsa-miR-1229-5p hsa-miR-122b-3p hsa-miR-1233-3p hsa-miR-1233-5p hsa-miR-1237-3p hsa-miR-1237-5p hsa-miR-124-3p hsa-miR-1243 hsa-miR-1245b-3p hsa-miR-1246 hsa-miR-1249-5p
hsa-miR-1251-3p hsa-miR-1252-3p hsa-miR-1253 hsa-miR-1257 hsa-miR-125a-3p hsa-miR-125a-5p hsa-miR-125b-1-3p hsa-miR-125b-2-3p hsa-miR-125b-5p hsa-miR-126-3p hsa-miR-126-5p hsa-miR-1261 hsa-miR-1262 hsa-miR-1266-5p hsa-miR-127-5p hsa-miR-1270 hsa-miR-1271-3p hsa-miR-1272 hsa-miR-1273h-5p hsa-miR-1275 hsa-miR-1277-5p hsa-miR-128-3p hsa-miR-1285-3p hsa-miR-1286 hsa-miR-129-1-3p
hsa-miR-129-5p hsa-miR-1293 hsa-miR-1296-3p hsa-miR-1296-5p hsa-miR-1297 hsa-miR-1298-5p hsa-miR-1299 hsa-miR-1301-3p hsa-miR-1302 hsa-miR-1303 hsa-miR-1304-3p hsa-miR-130a-3p hsa-miR-130a-5p hsa-miR-130b-5p hsa-miR-132-3p hsa-miR-1321 hsa-miR-1323 hsa-miR-133a-3p hsa-miR-133a-5p hsa-miR-134-5p hsa-miR-1343-3p hsa-miR-1343-5p hsa-miR-135b-3p hsa-miR-136-5p hsa-miR-137-3p
hsa-miR-138-5p hsa-miR-140-5p hsa-miR-141-5p hsa-miR-142-3p hsa-miR-142-5p hsa-miR-143-3p hsa-miR-144-3p hsa-miR-145-5p hsa-miR-1468-5p hsa-miR-146a-5p hsa-miR-1470 hsa-miR-147a hsa-miR-148a-3p hsa-miR-148a-5p hsa-miR-148b-3p hsa-miR-148b-5p hsa-miR-149-3p hsa-miR-149-5p hsa-miR-150-3p hsa-miR-150-5p hsa-miR-152-5p hsa-miR-155-5p hsa-miR-1587 hsa-miR-15a-5p hsa-miR-15b-5p
hsa-miR-16-1-3p hsa-miR-16-2-3p hsa-miR-16-5p hsa-miR-17-3p hsa-miR-17-5p hsa-miR-181a-5p hsa-miR-181b-5p hsa-miR-181c-5p hsa-miR-181d-5p hsa-miR-182-3p hsa-miR-182-5p hsa-miR-183-5p hsa-miR-184 hsa-miR-185-5p hsa-miR-186-5p hsa-miR-187-3p hsa-miR-187-5p hsa-miR-18a-3p hsa-miR-18a-5p hsa-miR-18b-5p hsa-miR-190a-3p hsa-miR-1910-5p hsa-miR-1914-3p hsa-miR-1914-5p hsa-miR-1915-3p
hsa-miR-1915-5p hsa-miR-192-5p hsa-miR-193b-3p hsa-miR-194-3p hsa-miR-195-3p hsa-miR-195-5p hsa-miR-196a-3p hsa-miR-196a-5p hsa-miR-196b-3p hsa-miR-196b-5p hsa-miR-197-3p hsa-miR-197-5p hsa-miR-1976 hsa-miR-199a-3p hsa-miR-199a-5p hsa-miR-19a-3p hsa-miR-19b-3p hsa-miR-200a-3p hsa-miR-200b-3p hsa-miR-200c-3p hsa-miR-202-3p hsa-miR-202-5p hsa-miR-203a-3p hsa-miR-203b-3p hsa-miR-203b-5p
hsa-miR-204-5p hsa-miR-205-3p hsa-miR-205-5p hsa-miR-2053 hsa-miR-206 hsa-miR-208a-3p hsa-miR-208b-3p hsa-miR-20a-3p hsa-miR-20a-5p hsa-miR-20b-3p hsa-miR-20b-5p hsa-miR-21-3p hsa-miR-21-5p hsa-miR-210-3p hsa-miR-211-3p hsa-miR-211-5p hsa-miR-2110 hsa-miR-2117 hsa-miR-214-3p hsa-miR-215-3p hsa-miR-215-5p hsa-miR-216a-3p hsa-miR-216b-3p hsa-miR-218-5p hsa-miR-22-3p
hsa-miR-221-3p hsa-miR-221-5p hsa-miR-222-3p hsa-miR-223-3p hsa-miR-223-5p hsa-miR-224-5p hsa-miR-2276-3p hsa-miR-23a-3p hsa-miR-23a-5p hsa-miR-23b-3p hsa-miR-23b-5p hsa-miR-23c hsa-miR-24-3p hsa-miR-2467-3p hsa-miR-2467-5p hsa-miR-25-3p hsa-miR-25-5p hsa-miR-2681-3p hsa-miR-26a-1-3p hsa-miR-26a-5p hsa-miR-26b-5p hsa-miR-27a-3p hsa-miR-27b-3p hsa-miR-2861 hsa-miR-2909
hsa-miR-296-3p hsa-miR-296-5p hsa-miR-297 hsa-miR-298 hsa-miR-299-3p hsa-miR-29a-3p hsa-miR-29a-5p hsa-miR-29b-1-5p hsa-miR-29b-3p hsa-miR-29c-3p hsa-miR-301a-3p hsa-miR-301b-3p hsa-miR-302a-3p hsa-miR-302b-3p hsa-miR-302b-5p hsa-miR-302c-3p hsa-miR-302c-5p hsa-miR-302d-3p hsa-miR-302d-5p hsa-miR-302e hsa-miR-3065-3p hsa-miR-3074-3p hsa-miR-3074-5p hsa-miR-30a-3p hsa-miR-30a-5p
hsa-miR-30b-3p hsa-miR-30c-1-3p hsa-miR-30c-2-3p hsa-miR-30c-5p hsa-miR-30d-3p hsa-miR-30d-5p hsa-miR-30e-3p hsa-miR-3116 hsa-miR-3120-3p hsa-miR-3120-5p hsa-miR-3121-3p hsa-miR-3121-5p hsa-miR-3122 hsa-miR-3124-3p hsa-miR-3125 hsa-miR-3126-5p hsa-miR-3132 hsa-miR-3133 hsa-miR-3144-5p hsa-miR-3145-5p hsa-miR-3150a-3p hsa-miR-3152-3p hsa-miR-3153 hsa-miR-3154 hsa-miR-3155a
hsa-miR-3155b hsa-miR-3157-5p hsa-miR-3158-5p hsa-miR-3160-3p hsa-miR-3161 hsa-miR-3163 hsa-miR-3168 hsa-miR-3173-3p hsa-miR-3175 hsa-miR-3179 hsa-miR-3180-5p hsa-miR-3182 hsa-miR-3183 hsa-miR-3184-5p hsa-miR-3185 hsa-miR-3186-3p hsa-miR-3187-3p hsa-miR-3187-5p hsa-miR-3190-5p hsa-miR-3191-3p hsa-miR-3191-5p hsa-miR-3192-3p hsa-miR-3194-3p hsa-miR-3199 hsa-miR-32-5p
hsa-miR-320a-3p hsa-miR-320b hsa-miR-320c hsa-miR-320d hsa-miR-324-3p hsa-miR-324-5p hsa-miR-325 hsa-miR-326 hsa-miR-329-3p hsa-miR-330-3p hsa-miR-330-5p hsa-miR-331-3p hsa-miR-335-5p hsa-miR-337-3p hsa-miR-338-3p hsa-miR-339-5p hsa-miR-33a-3p hsa-miR-340-3p hsa-miR-340-5p hsa-miR-342-3p hsa-miR-346 hsa-miR-34a-3p hsa-miR-34a-5p hsa-miR-34b-3p hsa-miR-34c-5p
hsa-miR-3606-3p hsa-miR-3606-5p hsa-miR-3609 hsa-miR-361-3p hsa-miR-361-5p hsa-miR-3612 hsa-miR-3613-3p hsa-miR-3614-5p hsa-miR-3617-3p hsa-miR-3617-5p hsa-miR-362-3p hsa-miR-3620-5p hsa-miR-3622a-3p hsa-miR-3622b-3p hsa-miR-3622b-5p hsa-miR-363-3p hsa-miR-363-5p hsa-miR-3646 hsa-miR-3650 hsa-miR-3659 hsa-miR-365a-3p hsa-miR-365a-5p hsa-miR-365b-5p hsa-miR-3661 hsa-miR-3662
hsa-miR-3664-3p hsa-miR-367-3p hsa-miR-3672 hsa-miR-3674 hsa-miR-3678-3p hsa-miR-3679-3p hsa-miR-3680-3p hsa-miR-3681-3p hsa-miR-3688-3p hsa-miR-3688-5p hsa-miR-3689a-3p hsa-miR-3689b-3p hsa-miR-3689c hsa-miR-369-3p hsa-miR-3692-5p hsa-miR-3714 hsa-miR-371a-5p hsa-miR-371b-5p hsa-miR-372-3p hsa-miR-372-5p hsa-miR-373-3p hsa-miR-373-5p hsa-miR-374a-5p hsa-miR-374b-3p hsa-miR-374b-5p
hsa-miR-374c-5p hsa-miR-375-3p hsa-miR-377-3p hsa-miR-377-5p hsa-miR-378a-3p hsa-miR-378a-5p hsa-miR-378j hsa-miR-379-3p hsa-miR-382-5p hsa-miR-383-3p hsa-miR-383-5p hsa-miR-3907 hsa-miR-3910 hsa-miR-3913-5p hsa-miR-3916 hsa-miR-3918 hsa-miR-3920 hsa-miR-3922-5p hsa-miR-3924 hsa-miR-3926 hsa-miR-3927-3p hsa-miR-3928-5p hsa-miR-3929 hsa-miR-3934-5p hsa-miR-3940-5p
hsa-miR-3941 hsa-miR-3942-3p hsa-miR-3974 hsa-miR-409-3p hsa-miR-409-5p hsa-miR-410-3p hsa-miR-412-3p hsa-miR-422a hsa-miR-423-3p hsa-miR-423-5p hsa-miR-424-3p hsa-miR-424-5p hsa-miR-425-5p hsa-miR-4252 hsa-miR-4253 hsa-miR-4254 hsa-miR-4257 hsa-miR-4259 hsa-miR-4260 hsa-miR-4263 hsa-miR-4271 hsa-miR-4273 hsa-miR-4275 hsa-miR-4276 hsa-miR-4279
hsa-miR-4282 hsa-miR-4284 hsa-miR-4287 hsa-miR-4288 hsa-miR-429 hsa-miR-4297 hsa-miR-4298 hsa-miR-4300 hsa-miR-4308 hsa-miR-431-3p hsa-miR-4310 hsa-miR-4325 hsa-miR-4328 hsa-miR-4421 hsa-miR-4424 hsa-miR-4425 hsa-miR-4429 hsa-miR-4433a-3p hsa-miR-4434 hsa-miR-4435 hsa-miR-4436b-3p hsa-miR-4438 hsa-miR-4443 hsa-miR-4446-5p hsa-miR-4447
hsa-miR-4450 hsa-miR-4458 hsa-miR-4460 hsa-miR-4463 hsa-miR-4465 hsa-miR-4468 hsa-miR-4469 hsa-miR-4472 hsa-miR-4474-5p hsa-miR-4476 hsa-miR-4477a hsa-miR-4478 hsa-miR-4481 hsa-miR-4483 hsa-miR-4486 hsa-miR-4487 hsa-miR-4488 hsa-miR-4493 hsa-miR-4497 hsa-miR-4500 hsa-miR-4502 hsa-miR-4505 hsa-miR-4506 hsa-miR-4507 hsa-miR-450a-1-3p
hsa-miR-450a-2-3p hsa-miR-450b-5p hsa-miR-4510 hsa-miR-4512 hsa-miR-4516 hsa-miR-4517 hsa-miR-4518 hsa-miR-451b hsa-miR-452-5p hsa-miR-4524a-3p hsa-miR-4524a-5p hsa-miR-4524b-3p hsa-miR-4524b-5p hsa-miR-4525 hsa-miR-4528 hsa-miR-4531 hsa-miR-4534 hsa-miR-4536-5p hsa-miR-4537 hsa-miR-455-3p hsa-miR-4632-5p hsa-miR-4635 hsa-miR-4638-5p hsa-miR-4641 hsa-miR-4643
hsa-miR-4650-3p hsa-miR-4651 hsa-miR-4652-5p hsa-miR-4653-3p hsa-miR-4659a-3p hsa-miR-4659b-3p hsa-miR-4661-3p hsa-miR-4665-5p hsa-miR-4666b hsa-miR-4667-3p hsa-miR-4667-5p hsa-miR-4670-5p hsa-miR-4675 hsa-miR-4676-5p hsa-miR-4677-3p hsa-miR-4677-5p hsa-miR-4679 hsa-miR-4680-5p hsa-miR-4683 hsa-miR-4685-3p hsa-miR-4691-3p hsa-miR-4695-5p hsa-miR-4697-5p hsa-miR-4698 hsa-miR-4700-5p
hsa-miR-4701-3p hsa-miR-4701-5p hsa-miR-4705 hsa-miR-4706 hsa-miR-4708-3p hsa-miR-4710 hsa-miR-4711-3p hsa-miR-4716-3p hsa-miR-4719 hsa-miR-4722-3p hsa-miR-4722-5p hsa-miR-4723-3p hsa-miR-4723-5p hsa-miR-4725-3p hsa-miR-4726-3p hsa-miR-4728-5p hsa-miR-4731-5p hsa-miR-4733-5p hsa-miR-4735-3p hsa-miR-4735-5p hsa-miR-4736 hsa-miR-4738-3p hsa-miR-4739 hsa-miR-4740-3p hsa-miR-4741
hsa-miR-4745-5p hsa-miR-4746-3p hsa-miR-4747-5p hsa-miR-4749-5p hsa-miR-4753-3p hsa-miR-4753-5p hsa-miR-4755-3p hsa-miR-4755-5p hsa-miR-4756-5p hsa-miR-4760-3p hsa-miR-4761-3p hsa-miR-4761-5p hsa-miR-4762-3p hsa-miR-4762-5p hsa-miR-4763-3p hsa-miR-4766-5p hsa-miR-4768-3p hsa-miR-4768-5p hsa-miR-4772-3p hsa-miR-4772-5p hsa-miR-4773 hsa-miR-4777-3p hsa-miR-4780 hsa-miR-4781-5p hsa-miR-4786-5p
hsa-miR-4789-5p hsa-miR-4790-3p hsa-miR-4793-3p hsa-miR-4795-3p hsa-miR-4796-3p hsa-miR-4797-5p hsa-miR-484 hsa-miR-485-5p hsa-miR-486-3p hsa-miR-488-3p hsa-miR-489-3p hsa-miR-491-3p hsa-miR-491-5p hsa-miR-492 hsa-miR-493-3p hsa-miR-493-5p hsa-miR-494-3p hsa-miR-495-3p hsa-miR-495-5p hsa-miR-497-5p hsa-miR-498-5p hsa-miR-499a-5p hsa-miR-5000-5p hsa-miR-5001-3p hsa-miR-5002-5p
hsa-miR-5003-3p hsa-miR-5006-3p hsa-miR-501-5p hsa-miR-5010-5p hsa-miR-5011-3p hsa-miR-5011-5p hsa-miR-503-5p hsa-miR-504-3p hsa-miR-504-5p hsa-miR-5047 hsa-miR-505-3p hsa-miR-506-3p hsa-miR-507 hsa-miR-508-5p hsa-miR-5093 hsa-miR-510-3p hsa-miR-511-3p hsa-miR-511-5p hsa-miR-512-3p hsa-miR-513a-3p hsa-miR-513a-5p hsa-miR-513c-3p hsa-miR-513c-5p hsa-miR-514b-5p hsa-miR-516b-5p
hsa-miR-5189-5p hsa-miR-518c-5p hsa-miR-5190 hsa-miR-5193 hsa-miR-5194 hsa-miR-5196-5p hsa-miR-519d-3p hsa-miR-520a-3p hsa-miR-520a-5p hsa-miR-520b-3p hsa-miR-520c-3p hsa-miR-520d-3p hsa-miR-520e-3p hsa-miR-520g-3p hsa-miR-520h hsa-miR-525-5p hsa-miR-526b-3p hsa-miR-526b-5p hsa-miR-532-5p hsa-miR-542-3p hsa-miR-544a hsa-miR-548ah-5p hsa-miR-548aj-5p hsa-miR-548c-3p hsa-miR-548f-5p
hsa-miR-548g-5p hsa-miR-548m hsa-miR-548o-3p hsa-miR-548s hsa-miR-548u hsa-miR-548v hsa-miR-548x-5p hsa-miR-550a-3-5p hsa-miR-550a-5p hsa-miR-550b-2-5p hsa-miR-552-3p hsa-miR-552-5p hsa-miR-557 hsa-miR-5571-5p hsa-miR-5572 hsa-miR-558 hsa-miR-5580-3p hsa-miR-5581-5p hsa-miR-5583-3p hsa-miR-5584-3p hsa-miR-5585-3p hsa-miR-5586-3p hsa-miR-5587-5p hsa-miR-5589-3p hsa-miR-5589-5p
hsa-miR-5590-3p hsa-miR-5591-5p hsa-miR-561-3p hsa-miR-561-5p hsa-miR-567 hsa-miR-568 hsa-miR-5680 hsa-miR-5681a hsa-miR-5682 hsa-miR-5683 hsa-miR-5687 hsa-miR-5688 hsa-miR-569 hsa-miR-5690 hsa-miR-5691 hsa-miR-5692a hsa-miR-5692b hsa-miR-5692c hsa-miR-5693 hsa-miR-5694 hsa-miR-5697 hsa-miR-5698 hsa-miR-5699-3p hsa-miR-570-3p hsa-miR-5700
hsa-miR-5703 hsa-miR-571 hsa-miR-574-3p hsa-miR-575 hsa-miR-576-5p hsa-miR-577 hsa-miR-578 hsa-miR-5787 hsa-miR-581 hsa-miR-582-3p hsa-miR-585-5p hsa-miR-588 hsa-miR-589-5p hsa-miR-590-3p hsa-miR-590-5p hsa-miR-591 hsa-miR-592 hsa-miR-597-3p hsa-miR-598-5p hsa-miR-599 hsa-miR-603 hsa-miR-607 hsa-miR-6070 hsa-miR-6071 hsa-miR-6073
hsa-miR-6076 hsa-miR-6079 hsa-miR-608 hsa-miR-6083 hsa-miR-6086 hsa-miR-6090 hsa-miR-612 hsa-miR-6127 hsa-miR-6128 hsa-miR-6129 hsa-miR-6130 hsa-miR-6131 hsa-miR-6132 hsa-miR-6133 hsa-miR-615-3p hsa-miR-616-5p hsa-miR-620 hsa-miR-623 hsa-miR-624-5p hsa-miR-625-5p hsa-miR-626 hsa-miR-627-3p hsa-miR-627-5p hsa-miR-631 hsa-miR-632
hsa-miR-633 hsa-miR-636 hsa-miR-637 hsa-miR-640 hsa-miR-641 hsa-miR-642a-3p hsa-miR-642b-3p hsa-miR-646 hsa-miR-648 hsa-miR-6499-3p hsa-miR-650 hsa-miR-6508-5p hsa-miR-6512-3p hsa-miR-6513-3p hsa-miR-6513-5p hsa-miR-6514-5p hsa-miR-6516-5p hsa-miR-654-3p hsa-miR-655-3p hsa-miR-656-3p hsa-miR-658 hsa-miR-659-3p hsa-miR-660-3p hsa-miR-661 hsa-miR-663a
hsa-miR-665 hsa-miR-670-5p hsa-miR-6718-5p hsa-miR-6720-5p hsa-miR-6721-5p hsa-miR-6726-5p hsa-miR-6727-3p hsa-miR-6729-3p hsa-miR-6731-5p hsa-miR-6732-3p hsa-miR-6732-5p hsa-miR-6733-5p hsa-miR-6734-5p hsa-miR-6735-5p hsa-miR-6736-3p hsa-miR-6736-5p hsa-miR-6738-5p hsa-miR-6739-3p hsa-miR-6739-5p hsa-miR-6742-3p hsa-miR-6745 hsa-miR-6747-3p hsa-miR-6748-3p hsa-miR-6748-5p hsa-miR-675-5p
hsa-miR-6750-3p hsa-miR-6751-5p hsa-miR-6752-5p hsa-miR-6754-3p hsa-miR-6755-5p hsa-miR-6756-5p hsa-miR-6757-3p hsa-miR-6758-3p hsa-miR-6758-5p hsa-miR-6759-5p hsa-miR-6763-5p hsa-miR-6764-3p hsa-miR-6764-5p hsa-miR-6765-3p hsa-miR-6766-5p hsa-miR-6769a-5p hsa-miR-6769b-3p hsa-miR-6769b-5p hsa-miR-6770-5p hsa-miR-6773-3p hsa-miR-6776-5p hsa-miR-6777-5p hsa-miR-6778-3p hsa-miR-6778-5p hsa-miR-6779-5p
hsa-miR-6780a-5p hsa-miR-6780b-5p hsa-miR-6781-5p hsa-miR-6782-5p hsa-miR-6783-3p hsa-miR-6785-5p hsa-miR-6787-3p hsa-miR-6788-3p hsa-miR-6788-5p hsa-miR-6790-3p hsa-miR-6791-3p hsa-miR-6792-5p hsa-miR-6793-5p hsa-miR-6794-5p hsa-miR-6795-5p hsa-miR-6797-3p hsa-miR-6797-5p hsa-miR-6799-5p hsa-miR-6803-5p hsa-miR-6804-5p hsa-miR-6805-3p hsa-miR-6805-5p hsa-miR-6806-3p hsa-miR-6806-5p hsa-miR-6807-5p
hsa-miR-6808-3p hsa-miR-6808-5p hsa-miR-6809-3p hsa-miR-6810-5p hsa-miR-6814-5p hsa-miR-6817-3p hsa-miR-6818-5p hsa-miR-6821-3p hsa-miR-6824-3p hsa-miR-6825-5p hsa-miR-6827-3p hsa-miR-6827-5p hsa-miR-6829-3p hsa-miR-6829-5p hsa-miR-6830-3p hsa-miR-6831-5p hsa-miR-6832-3p hsa-miR-6833-3p hsa-miR-6836-3p hsa-miR-6836-5p hsa-miR-6837-3p hsa-miR-6838-5p hsa-miR-6839-5p hsa-miR-6840-3p hsa-miR-6841-3p
hsa-miR-6842-5p hsa-miR-6844 hsa-miR-6846-5p hsa-miR-6847-5p hsa-miR-6848-5p hsa-miR-6849-3p hsa-miR-6851-5p hsa-miR-6852-5p hsa-miR-6856-3p hsa-miR-6856-5p hsa-miR-6857-5p hsa-miR-6859-5p hsa-miR-6860 hsa-miR-6862-5p hsa-miR-6864-3p hsa-miR-6867-5p hsa-miR-6868-5p hsa-miR-6870-3p hsa-miR-6870-5p hsa-miR-6871-3p hsa-miR-6873-3p hsa-miR-6873-5p hsa-miR-6874-3p hsa-miR-6875-3p hsa-miR-6875-5p
hsa-miR-6876-3p hsa-miR-6876-5p hsa-miR-6878-5p hsa-miR-6879-5p hsa-miR-6880-5p hsa-miR-6882-5p hsa-miR-6883-5p hsa-miR-6884-5p hsa-miR-6887-5p hsa-miR-6889-3p hsa-miR-6889-5p hsa-miR-6890-3p hsa-miR-6891-5p hsa-miR-6893-5p hsa-miR-6895-3p hsa-miR-7-1-3p hsa-miR-7-2-3p hsa-miR-7-5p hsa-miR-708-3p hsa-miR-7106-5p hsa-miR-7109-3p hsa-miR-7109-5p hsa-miR-7110-3p hsa-miR-7110-5p hsa-miR-7111-3p
hsa-miR-7111-5p hsa-miR-7112-5p hsa-miR-7150 hsa-miR-7152-5p hsa-miR-7155-5p hsa-miR-7156-3p hsa-miR-7156-5p hsa-miR-7157-5p hsa-miR-7158-3p hsa-miR-7158-5p hsa-miR-7161-5p hsa-miR-718 hsa-miR-744-5p hsa-miR-759 hsa-miR-760 hsa-miR-764 hsa-miR-766-3p hsa-miR-767-5p hsa-miR-769-5p hsa-miR-7703 hsa-miR-7843-5p hsa-miR-7845-5p hsa-miR-7846-3p hsa-miR-7847-3p hsa-miR-7848-3p
hsa-miR-7850-5p hsa-miR-7853-5p hsa-miR-7855-5p hsa-miR-7973 hsa-miR-7977 hsa-miR-7978 hsa-miR-8052 hsa-miR-8057 hsa-miR-8062 hsa-miR-8063 hsa-miR-8064 hsa-miR-8065 hsa-miR-8067 hsa-miR-8068 hsa-miR-8073 hsa-miR-8076 hsa-miR-8082 hsa-miR-8085 hsa-miR-8086 hsa-miR-8089 hsa-miR-8485 hsa-miR-873-3p hsa-miR-873-5p hsa-miR-875-3p hsa-miR-877-3p
hsa-miR-877-5p hsa-miR-887-5p hsa-miR-890 hsa-miR-9-5p hsa-miR-920 hsa-miR-922 hsa-miR-924 hsa-miR-92a-1-5p hsa-miR-92a-2-5p hsa-miR-92a-3p hsa-miR-92b-3p hsa-miR-92b-5p hsa-miR-93-3p hsa-miR-93-5p hsa-miR-935 hsa-miR-939-3p hsa-miR-939-5p hsa-miR-940 hsa-miR-942-3p hsa-miR-942-5p hsa-miR-95-5p hsa-miR-96-3p hsa-miR-96-5p hsa-miR-98-3p hsa-miR-98-5p
hsa-miR-99b-3p

microRNA set: positive regulation of protein-containing complex assembly (GO:0031334)
